Organism: Homo sapiens
Source: Enrichr library Virus-Host PPI P-HIPSTer 2020
Set type: human proteins that interact, or are predicted to interact, with a virus or viral protein
Resource: http://phipster.org/

Genes (160):
AGAP1, ANK1, ANK2, ANK3, ANKDD1A, ANKHD1, ANKK1, ANKRD1, ANKRD13C, ANKRD16, ANKRD17, ANKRD19P, ANKRD20A4P, ANKRD20A8P, ANKRD23, ANKRD24, ANKRD27, ANKRD28, ANKRD30A, ANKRD30B, ANKRD33B, ANKRD35, ANKRD36B, ANKRD36C, ANKRD37,
ANKRD42, ANKRD44, ANKRD49, ANKRD52, ANKRD54, ANKRD55, ANKRD60, ANKRD61, ANKRD63, ANKRD65, ANKRD66, ANKS1A, ANKS1B, ANKS3, ANKS4B, APP, ARRB2, ASB10, ASB11, ASB12, ASB13, ASB14, ASB15, ASB16, ASB18,
ASB4, ASB5, ASB6, ASB7, ASPG, ATM, B2M, BAG3, BARD1, BCAN, BCORL1, BRCA1, BTNL2, CASKIN1, CASKIN2, CD8A, CDKN2A, CLMP, CSNK2A1, CTNNB1, CTTNBP2, CXADR, DAPK1, DIAPH1, DTX3,
EHMT2, ESPN, ESPNL, EZR, FANK1, FASLG, FEM1A, FEM1B, FEM1C, FN1, GRB2, HACE1, HAPLN4, HLA-DMA, ICOSLG, IGSF8, IGSF9B, ILK, INVS, ITGA4, KAZALD1, KIDINS220, LILRB1, LINGO1, LRFN3,
LRIG2, LRIG3, NECTIN3, NFASC, NFKB1, NFKB2, NFKBIA, NFKBIE, NOTCH1, NOTCH2, NOTCH4, PFAS, PLA2G6, POTEF, POTEI, POTEJ, PPP1R12A, PPP1R12B, PPP1R12C, PPP1R16A, PPP1R16B, PPP1R27, RAD23B, RB1, RBL1,
RBL2, RIPK4, SFN, SMAD3, SRC, SRPK2, STAT1, STAT3, SUMO1, SUMO2, TANC1, TANC2, TEX14, TNKS, TNKS2, TNNI3K, TONSL, TRIM28, TRPA1, TTN, UACA, UBC, USH1G, VCAM1, VHL,
VSIG4, VSIG8, VTCN1, YWHAB, YWHAE, YWHAG, YWHAH, YWHAQ, YWHAZ, ZDHHC13

Gene set: Human adenovirus 67 L5 fiber
